Small Ligand GPCRs
Homo sapiens, miEAA, miRPathDB WikiPathways mature

microRNAs (1):
hsa-miR-148a-3p
